MP:0009338 increased splenocyte number
Mus musculus, Enrichr library MGI Mammalian Phenotype 2017

Set type: genes associated with a phenotype

Genes (16):
Bmf, Crh, Esrra, Fas, Gata1, Grk6, Il2, Klf13, Lcn2, Mfap2, Pkn1, Procr, Ptpn2, Tet2, Usp21, Was
